GO term: pyrimidine- and adenosine-specific:sodium symporter activity
Species: Sus scrofa
Database: Gene Ontology annotations
Description: Enables the transfer of a solute or solutes from one side of a membrane to the other according to the reaction: (pyrimidine nucleoside or adenosine)(out) + Na+(out) = (pyrimidine nucleoside or adenosine)(in) + Na+(in).
Identifier: GO:0015389
Parent terms: is a purine nucleobase transmembrane transporter activity; is a pyrimidine nucleobase transmembrane transporter activity; is a nucleoside:sodium symporter activity; is a nucleobase:monoatomic cation symporter activity
Aspect: molecular function
Evidence codes: IBA biological aspect of ancestor; IDA direct assay; IEA electronic annotation

Genes annotated directly (3):
- SLC28A1 (solute carrier family 28 member 1): enables, IDA PMID:9858747; IBA; IEA
- SLC28A2 (solute carrier family 28 member 2): enables, IEA
- SLC28A3 (solute carrier family 28 member 3): enables, IBA; IEA
